Organism: Homo sapiens
Source: miEAA, miRTarBase mature

microRNAs (12):
- hsa-miR-296-3p
- hsa-miR-877-5p
- hsa-let-7b-5p
- hsa-miR-760
- hsa-miR-320b
- hsa-let-7c-5p
- hsa-miR-17-5p
- hsa-let-7e-5p
- hsa-miR-148b-3p
- hsa-miR-181a-5p
- hsa-miR-342-5p
- hsa-let-7a-5p

microRNA set: ND2
